Organism: Caenorhabditis elegans
Source: GTRD 18.06
Method: at least one ChIP-seq meta-cluster of the factor in the promoter, -1000 to +100 bp from the transcription start site

Bound genes (135):
21ur-13616, 21ur-13979, 21ur-3824, 21ur-3995, B0334.12, B0495.9, C04A11.t1, C04E7.7, C04E7.t1, C04G6.12, C06A1.9, C14F11.14, C27H5.9, C28G1.2, C28G1.8, C28G1.9, C28G1.t1, C46C2.8, C51F7.3, C51F7.4, cdc-48.1, cdk-4, dld-1, E04F6.6, ears-2,
eelo-2, egg-5, F08G2.13, F08G2.5, F18H3.1, F19H6.t1, F29C4.12, F29C4.t1, F36H1.17, F39G3.3, F41D9.t3, F44E5.4, F44E5.5, F49D11.12, F49D11.13, F49D11.t1, F49D11.t2, F52D10.12, F52D10.7, F54C9.12, F54C9.14, F56F3.t1, ftt-2, H09I01.2, H09I01.4,
hach-1, hsr-9, iff-2, K01G5.10, K05C4.2, K11H12.12, K11H12.13, K11H12.8, lev-9, lin-53, LLC1.120, M106.6, M57.t1, mir-51, mir-52, mom-1, mrpr-1, mrps-28, nhr-255, nmad-1, npp-8, nra-2, pcrg-1, plrg-1, R01H5.2,
R01H5.t1, R04A9.t1, R04D3.t2, R04D3.t3, R12E2.18, rpl-15, rpl-3, rpr-1, rps-19, rps-28, sec-15, sls-2.4, sor-3, spe-48, spgt-1, sre-1, sre-23, T02E1.9, T03F7.14, T03F7.8, T06D8.11, T06D8.13, T06D8.17, T07H6.t2, T13C5.6,
T21B4.18, T21B4.19, T21B4.t1, T27A3.12, T27A3.9, T28F4.1, T28F4.7, tasp-1, twk-5, uncp-18, W03C9.9, W03G11.t1, Y116F11A.8, Y116F11A.9, Y116F11A.t1, Y37A1B.332, Y37A1B.333, Y37A1B.335, Y37A1B.336, Y37A1B.337, Y37E11C.3, Y39G8B.2, Y41D4B.4, Y43F8C.22, Y51H4A.939,
Y82E9BR.27, Y82E9BR.3, Y82E9BR.30, ZK265.10, ZK484.10, ZK484.9, ZK678.11, ZK678.t1, ZK994.7, ZK994.t2

Factor: F13C5.2 (Bromo domain-containing protein)
